Organism: Homo sapiens
Source: Enrichr library lncHUB lncRNA Co-Expression
Set type: genes whose expression correlates most with the named gene across public RNA-seq samples
Resource: https://amp.pharm.mssm.edu/lnchub/

Genes (100):
SFTA2, MRTFB, CERS2, NVL, FOXA1, COG2, SMIM14, SLC7A2, KIAA0040, VIRMA, PLA2G10, ZNF710, SAYSD1, CCDC125, TTC39A, HUS1B, MAGED2, GGPS1, FAAH2, DCPH1, GFRA1, PARN, LINC03042, SLC22A31, CPNE3,
SFTPB, JPT2, N4BP3, RNF139, SLC39A11, CLPSL2, C5AR2, EFHD1, ODR4, PPM1J, BLVRA, AGR3, TOB1, IRX5, SPOPL, TSPAN13, MLPH, SLC50A1, ELP2, EXOC2, NHERF1, SMCO3, CRNKL1, MORF4L2, ANXA9,
SIAH2, XBP1, STAU2, SLC16A14, NDUFAF6, C17orf58, TBC1D9, HID1, AFF3, SLC19A2, SPTSSA, PGC, PLEKHF2, WWP1, KCNE4, ZNF281, TRPS1, ESR1, CABYR, CBR1, TMEM254, PDCD4, LONP2, CIB3, SLC35D4,
KCTD3, TMEM150C, SGK3, SLC39A9, DEGS2, LMX1B, SLC2A10, COX6C, ADIPOR1, PRLR, CRABP2, ATRNL1, AGA, TC2N, GATA3, RAB30, IRX3, ZNF552, GRPR, TPD52, RUNDC1, GREB1, SLC39A6, NKAIN1, FSIP1

Set: DSCAM-AS1
